Organism: Homo sapiens
Source: Harmonizome dataset PFOCR Pathway Figure Associations 2023
Set type: pathway

Genes (7):
ADAM17 AKT1 EGF EGFR GRB2 IRS1 MTOR

Gene set: PMC2697617__F1
Live Longer Sans the AT1A Receptor (Pathway Figure Optical Character Recognition, )
Study: PMC2697617
Link: https://pfocr.wikipathways.org/figures/PMC2697617__F1.html
